Organism: Homo sapiens
Source: ChEA3 tissue library, ovary
Content: genes co-expressed with the factor in samples of this tissue

Co-expressed genes (300):
MED13L, SPEN, LARP1, LL0XNC01-221F2.2, SIN3A, SERBP1P6, PRRC2B, GATAD2B, SP1, CLASP1, NUP214, ANKS1A, WNK1, NFIC, SCAF4, AFF1, ZC3H10, MESTP3, RP11-8H2.1, RPL31P60, PTTG3P, RP11-142C4.5, MAML1, VDAC1P1, LIPE,
HUWE1, SRCAP, EP300, MARF1, DBF4P1, GAPDHP15, C3orf85, AC005033.6, RP1-224A6.8, RP11-249L12.1, AK2P2, YBX1P2, ARHGAP42P4, RP11-106E7.1, KRTAP21-4P, PTP4A2, GSTM3P2, CISH, CRYZP1, STARP1, SPECC1L, ELL2P1, MTCO3P31, LRRC34P1, TXLNB,
PCNT, LIPT1P1, CEACAMP6, ALDH7A1P1, IMP3P2, RP11-986E7.2, RPEP3, RP11-671E7.1, RP11-409K15.1, HNRNPCP1, PRSS41, PER3, UPF3AP2, USP42, VPS26BP1, TBC1D2B, RP11-622C24.1, INO80, MARCHF8, SYNDIG1L, RP11-184I16.3, PROB1, USP36, CCDC42, KANSL1,
RPL7P52, IMMTP1, AC006195.2, TRGV2, PPP1R26, HLA-J, RP1-168P16.3, RP11-402J7.2, ABL1, RPL23AP74, DAQB-331I12.15, CNOT1, EIF4BP3, SPTAN1, OR2L1P, ATXN7, PDPR, OSBP, NSD1, ZC3H4, RP11-420K14.6, WASF2, ZNF142, DAB2IP, NPM1P30,
MPRIPP1, NR2C2, ZZEF1, ATP2A2, ATP6AP1L, CBL, RS1, ACKR2, ZFP69B, RP11-62C3.8, GPR149, OR5P3, KMT2A, YPEL4, EIF4BP6, RP11-155G15.3, GLUD1P3, EVC2, ZMYM3, ZIC3, AC018638.1, BRPF3, SRRM2, SMARCC2, PRR12,
KCTD16, AC108925.1, CDK3, TMEM14DP, CHD8, RABGAP1, RRN3P3, BICRAL, RP11-578F21.4, VGLL4, KIAA1614, VAPB, BRI3BPP1, RP11-1275J23.3, LRRC37A6P, HERC2, GPATCH8, ZNF75D, ZBTB39, HNRNPUL1, PDZPH1P, LSM14A, DIDO1, MTCO1P28, GZF1,
AC002069.5, PABIR2, POLI, RNF38, RP11-440J4.2, HSP90AA4P, SRP72P2, STAT6, PRRC2A, RP11-524L6.2, FBH1, GGTLC3, SPATA32, WHAMMP2, ZNF532, CTA-963H5.5, SMARCB1, RP11-311D14.1, RP11-483E23.2, H3C9P, NKAIN3, CMTM4, ZNF732, LL0XNC01-131B10.2, RP3-468K18.7,
RPL7P49, ASXL1, DTX3, TLN1, MAP4, YLPM1, FOXO4, AC109829.2, SLC22A25, CCDC28A, TAB2, MTMR3, CRACD, ASXL2, ENTR1P2, RP11-101E3.5, MTCL2, HECTD4, SNRNP200, RP11-436M15.1, USP22, SON, SHROOM3, SREK1, RP11-556O9.4,
AKAP3, CIC, ST20-MTHFS, MYH9, UBAP2L, ARHGEF34P, SETD7, SEC16A, NOP9, CNOT3, ZKSCAN8, RP11-1264N5.1, EP400, XKRX, SUPT6H, TJP1, SESN1, SUMO1P3, CTD-2033D24.2, CTD-2006C1.10, RAPGEF1, PARVA, KHNYN, HTT, RP13-104F24.1,
KLF13, ZNF462, NT5C3AP1, USP17L7, TTC28, HERC1, RP11-325P15.2, RP1-274L7.4, RP11-606M12.1, RP11-454P7.3, TMEM131, NFE2L1, RP11-77K12.5, BNIP3P39, CHRND, PURA, CCL14, GOLGA2P3Y, PAXIP1, TBC1D16, KCTD15, FTMT, RTL6, THUMPD1P1, ITSN1,
RPS27P25, KLHL38, RP13-644M16.1, KCNC4, POGZ, PLPP4, CUX1, AC136616.2, AKT3, UTRN, BCOR, AC007256.5, SMG6, MAU2, AC017081.1, AC017081.3, SNX25P1, ANKRD52, EEF1A1P25, MTOR, GRK7, PARM1, RP11-126O22.9, AL590235.1, ZNF875,
NDST1, CREB3L1, PHKA1P1, PPFIA4, RUSC1, TRIM24, EXOC8, ZNF776, RP11-46A10.6, AL023875.1, SYNGAP1, RAI1, KIF13A, FYCO1, UVSSA, RP4-635E18.9, PRPF8, RP11-62E14.2, BDP1P, DRC3, PACS1, AMBRA1, KLHDC8A, FBXW4, EIF4G3

Transcription factor: ZNF609 (zinc finger protein 609)
